Organism: Homo sapiens
Source: Harmonizome dataset Pathway Commons Protein-Protein Interactions
Set type: interacting protein
Association: protein-protein associations from low-throughput or high-throughput protein-protein interaction data
Measurement: association by data aggregation

Genes (8):
TNFSF13B, LYN, AGGF1, BIRC2, OTUB1, TRAF2, TNFRSF25, TNFRSF12A

Gene set: TNFSF12
tumor necrosis factor (ligand) superfamily, member 12. The protein encoded by this gene is a cytokine that belongs to the tumor necrosis factor (TNF) ligand family. This protein is a ligand for the FN14/TWEAKR receptor. This cytokine has overlapping signaling functions with TNF, but displays a much wider tissue distribution. This cytokine, which exists in both membrane-bound and secreted forms, can induce apoptosis via multiple pathways of cell death in a cell type-specific manner. This cytokine is also found to promote proliferation and migration of endothelial cells, and thus acts as a regulator of angiogenesis. Alternative splicing results in multiple transcript variants. Some transcripts skip the last exon of this gene and continue into the second exon of the neighboring TNFSF13 gene; such read-through transcripts are contained in GeneID 407977, TNFSF12-TNFSF13. [provided by RefSeq, Oct 2010] (NCBI Entrez Gene Database, 8742)
Link: http://www.ncbi.nlm.nih.gov/gene/8742
